miRNA-mediated gene silencing by mRNA destabilization
Caenorhabditis elegans, Gene Ontology annotations

An RNA interference pathway in which microRNAs (miRNAs) direct the cleavage of target mRNAs. Once incorporated into a RNA-induced silencing complex (RISC), a miRNA base pairing with near-perfect complementarity to the target mRNA will typically direct targeted endonucleolytic cleavage of the mRNA. Many plant miRNAs downregulate gene expression through this mechanism.

Identifier: GO:0035279
Synonyms: gene silencing by miRNA, mRNA cleavage; miRNA-mediated gene silencing, mRNA cleavage; mRNA cleavage involved in gene silencing by microRNA; mRNA cleavage involved in gene silencing by miRNA; mRNA destabilization-mediated gene silencing by miRNA
Parent terms: is a miRNA-mediated post-transcriptional gene silencing; is a mRNA destabilization
Aspect: biological process
Evidence codes: IDA direct assay; ISS sequence or structural similarity

Genes annotated directly (3):
- alg-1 (Protein argonaute-1): involved in, IDA PMID:22904066
- alg-2 (Protein argonaute-1): involved in, IDA PMID:22904066
- ccf-1 (CCR4-NOT transcription complex subunit 7): involved in, ISS
